MYC
Homo sapiens, Harmonizome dataset JASPAR Predicted Transcription Factor Targets

v-myc avian myelocytomatosis viral oncogene homolog. The protein encoded by this gene is a multifunctional, nuclear phosphoprotein that plays a role in cell cycle progression, apoptosis and cellular transformation. It functions as a transcription factor that regulates transcription of specific target genes. Mutations, overexpression, rearrangement and translocation of this gene have been associated with a variety of hematopoietic tumors, leukemias and lymphomas, including Burkitt lymphoma. There is evidence to show that alternative translation initiations from an upstream, in-frame non-AUG (CUG) and a downstream AUG start site result in the production of two isoforms with distinct N-termini. The synthesis of non-AUG initiated protein is suppressed in Burkitt's lymphomas, suggesting its importance in the normal function of this gene. [provided by RefSeq, Jul 2008] (NCBI Entrez Gene Database, 4609)

Link: http://www.ncbi.nlm.nih.gov/gene/4609
Set type: transcription factor
Association: target gene-transcription factor associations predicted using known transcription factor binding site motifs
Measurement: association by computational motif search

Genes (18):
- KIAA2013 (KIAA2013)
- CCL28 (C-C motif chemokine ligand 28)
- PDE2A (phosphodiesterase 2A)
- MYRIP (myosin VIIA and Rab interacting protein)
- PUM2 (pumilio RNA binding family member 2)
- ALDH1L1 (aldehyde dehydrogenase 1 family member L1)
- VAMP7 (vesicle associated membrane protein 7)
- ATP6V0A2 (ATPase H+ transporting V0 subunit a2)
- H2AC8 (H2A clustered histone 8)
- CBX3 (chromobox 3)
- PDIA2 (protein disulfide isomerase family A member 2)
- SLC49A4 (solute carrier family 49 member 4)
- SMG9 (SMG9 nonsense mediated mRNA decay factor)
- RARRES2 (retinoic acid receptor responder 2)
- BLTP2 (bridge-like lipid transfer protein family member 2)
- SPTLC1 (serine palmitoyltransferase long chain base subunit 1)
- GPKOW (G-patch domain and KOW motifs)
- PRSS35 (serine protease 35)
